# Inguinal hernia

Organism: Homo sapiens
Source: Enrichr library Jensen DISEASES
Set type: genes associated with a disease
Resource: http://diseases.jensenlab.org/

Genes (11):
AMH, HDDC3, IDH3G, INSL3, NUGGC, PLEKHA1, PLEKHA2, SHC4, SPMIP8, SRPK3, XAGE3
